# MP_INCREASED_INTERSCAPULAR_FAT_PAD_WEIGHT

Organism: Mus musculus
Source: MSigDB 2026.2.Mm, Mammalian Phenotype Ontology

greater than average weight of the encapsulated adipose tissue located between the scapulae

Members (8):
- Brd2 (bromodomain containing 2)
- Ghr (growth hormone receptor)
- Gnas (GNAS complex locus)
- Gpr45 (G protein-coupled receptor 45)
- Hdc (histidine decarboxylase)
- Lep (leptin)
- Pnpla2 (patatin-like phospholipase domain containing 2)
- Pparg (peroxisome proliferator activated receptor gamma)

Exact source: MP:0009294
